Organism: Rattus norvegicus
Source: Gene Ontology annotations
Aspect: molecular function
Evidence codes: ISO sequence orthology

Genes annotated directly (3):
- Cyp2b3 (cytochrome P450, family 2, subfamily b, polypeptide 3): enables, ISO
- Cyp3a2 (cytochrome P450, family 3, subfamily a, polypeptide 2): enables, ISO
- Cyp2d4 (cytochrome P450, family 2, subfamily d, polypeptide 4): enables, ISO

GO term: anandamide 11,12 epoxidase activity
Catalysis of the reaction: N-(5Z,8Z,11Z,14Z-eicosatetraenoyl)-ethanolamine + O2 + reduced [NADPH--hemoprotein reductase] = H+ + H2O + N-(11,12-epoxy-5Z,8Z,14Z-eicosatrienoyl)-ethanolamine + oxidized [NADPH--hemoprotein reductase].
Identifier: GO:0062188
Parent terms: is a anandamide epoxidase activity
